# tenofovir pharmacokinetics pathway

Organism: Rattus norvegicus
Source: Rat Genome Database Pathway Ontology annotations
Evidence codes: ISO sequence orthology

The pathway of processing - absorption, distribution, metabolism or elimination of tenofovir - a nucleotide analogue reverse transcriptase inhibitor. Genetic variations can result in changes in the availability of the drug.

Genes annotated directly: ISO from SMPDB (4):
Ak2 Ak1 Nme1 Nme2

Identifier: PW:0001772
Parent terms: is a tenofovir drug pathway
